# hsa-miR-6842-3p

Organism: Homo sapiens
Source: DIANA-TarBase v9

Targets supported by HITS-CLIP (36):
KIAA0232 NCK2 CNTN1 MYCBP2 GATAD2B WAC STK24 MT-ND4 SRRM2 SRGAP1 USP24 GIGYF2 EHD1 WDFY3 PTPN4 KIF21B CHPT1 MAST2 ENSG00000285708 TAOK1 MAPKAPK5 PEX1 NRXN2 FOXP1 UBN1
DDX17 VASH2 SCN3A POGZ TP53BP1 CNR1 DCAF1 ATXN7 PKP4 RUNX1T1 MAP1B

Targets supported by PAR-CLIP (104):
- AGFG1 (ArfGAP with FG repeats 1)
- PPP1R10 (protein phosphatase 1 regulatory subunit 10)
- HIPK1 (homeodomain interacting protein kinase 1)
- FEZ2 (fasciculation and elongation protein zeta 2)
- NHLRC2 (NHL repeat containing 2)
- FGR (FGR proto-oncogene, Src family tyrosine kinase)
- IMMT (inner membrane mitochondrial protein)
- RPL6 (ribosomal protein L6)
- MEF2D (myocyte enhancer factor 2D)
- LRIF1 (ligand dependent nuclear receptor interacting factor 1)
- TOPBP1 (DNA topoisomerase II binding protein 1)
- DOCK3 (dedicator of cytokinesis 3)
- IRF1 (interferon regulatory factor 1)
- NAT10 (N-acetyltransferase 10)
- SCD (stearoyl-CoA desaturase)
- EXOC1 (exocyst complex component 1)
- STX6 (syntaxin 6)
- CDKL5 (cyclin dependent kinase like 5)
- MYO7A (myosin VIIA)
- TCF4 (transcription factor 4)
- ECD (ecdysoneless cell cycle regulator)
- PPP1CA (protein phosphatase 1 catalytic subunit alpha)
- ASH1L (ASH1 like histone lysine methyltransferase)
- TLN1 (talin 1)
- RRN3 (RNA polymerase I transcription factor RRN3)
- PLPP1 (phospholipid phosphatase 1)
- YWHAZ (tyrosine 3-monooxygenase/tryptophan 5-monooxygenase activation protein zeta)
- RSPRY1 (ring finger and SPRY domain containing 1)
- OAS3 (2'-5'-oligoadenylate synthetase 3)
- ZNF609 (zinc finger protein 609)
- MKLN1 (muskelin 1)
- PYHIN1 (pyrin and HIN domain family member 1)
- RAB21 (RAB21, member RAS oncogene family)
- HK1 (hexokinase 1)
- ARL5B (ARF like GTPase 5B)
- ARL6IP6 (ARF like GTPase 6 interacting protein 6)
- NPAT (nuclear protein, coactivator of histone transcription)
- RBBP5 (RB binding protein 5, histone lysine methyltransferase complex subunit)
- HM13 (histocompatibility minor 13)
- KIAA1191 (KIAA1191)
- LAPTM4A (lysosomal protein transmembrane 4 alpha)
- RDX (radixin)
- MIDEAS (mitotic deacetylase associated SANT domain protein)
- IQSEC1 (IQ motif and Sec7 domain ArfGEF 1)
- CALM2 (calmodulin 2)
- SP4 (Sp4 transcription factor)
- SQSTM1 (sequestosome 1)
- ANKHD1-EIF4EBP3 (ANKHD1-EIF4EBP3 readthrough)
- CAD (carbamoyl-phosphate synthetase 2, aspartate transcarbamylase, and dihydroorotase)
- ELF1 (E74 like ETS transcription factor 1)
- TAB2 (TGF-beta activated kinase 1 (MAP3K7) binding protein 2)
- SLC4A7 (solute carrier family 4 member 7)
- MBTPS1 (membrane bound transcription factor peptidase, site 1)
- RARA (retinoic acid receptor alpha)
- SLC25A46 (solute carrier family 25 member 46)
- XRCC5 (X-ray repair cross complementing 5)
- RASSF2 (Ras association domain family member 2)
- WARS1 (tryptophanyl-tRNA synthetase 1)
- SDE2 (spliceosome associated SDE2)
- BCL10 (BCL10 immune signaling adaptor)
- EAF1 (ELL associated factor 1)
- TUBA1B (tubulin alpha 1b)
- PLK1 (polo like kinase 1)
- RPA2 (replication protein A2)
- NCOA6 (nuclear receptor coactivator 6)
- AFF1 (ALF transcription elongation factor 1)
- CCT4 (chaperonin containing TCP1 subunit 4)
- PSME1 (proteasome activator subunit 1)
- CUL1 (cullin 1)
- CKAP5 (cytoskeleton associated protein 5)
- HCFC2 (host cell factor C2)
- PRLR (prolactin receptor)
- ACSL4 (acyl-CoA synthetase long chain family member 4)
- HSPD1 (heat shock protein family D (Hsp60) member 1)
- VEZT (vezatin, adherens junctions transmembrane protein)
- SMAP1 (small ArfGAP 1)
- DAZAP2 (DAZ associated protein 2)
- NSD3 (nuclear receptor binding SET domain protein 3)
- HIVEP2 (HIVEP zinc finger 2)
- MNT (MAX network transcriptional repressor)
- FAM171B (family with sequence similarity 171 member B)
- EPHB1 (EPH receptor B1)
- PDCD11 (programmed cell death 11)
- GNA13 (G protein subunit alpha 13)
- MTDH (metadherin)
- ARHGAP17 (Rho GTPase activating protein 17)
- STX17 (syntaxin 17)
- SON (SON DNA and RNA binding protein)
- CD164 (CD164 molecule)
- BHLHE40 (basic helix-loop-helix family member e40)
- MCU (mitochondrial calcium uniporter)
- CTCF (CCCTC-binding factor)
- UCHL5 (ubiquitin C-terminal hydrolase L5)
- C5orf24 (chromosome 5 open reading frame 24)
- HIVEP1 (HIVEP zinc finger 1)
- PIWIL1 (piwi like RNA-mediated gene silencing 1)
- PMPCB (peptidase, mitochondrial processing subunit beta)
- YTHDF3 (YTH N6-methyladenosine RNA binding protein F3)
- PTPRD (protein tyrosine phosphatase receptor type D)
- KRR1 (KRR1 small subunit processome component)
- WDR7 (WD repeat domain 7)
- ZBTB20 (zinc finger and BTB domain containing 20)
- MAGED2 (MAGE family member D2)
- SPPL3 (signal peptide peptidase like 3)
